microRNA set: LINC00668
Species: Homo sapiens
Database: miEAA, NPInter mature

microRNAs (20):
hsa-miR-455-3p, hsa-miR-425-5p, hsa-miR-1298-5p, hsa-miR-199a-5p, hsa-miR-5195-3p, hsa-miR-145-3p, hsa-miR-543, hsa-miR-493-5p, hsa-miR-27b-3p, hsa-miR-382-5p, hsa-miR-491-3p, hsa-miR-3681-3p, hsa-miR-346, hsa-miR-216a-3p, hsa-miR-3129-5p, hsa-miR-449b-3p, hsa-miR-144-3p, hsa-miR-199b-5p, hsa-miR-615-3p, hsa-miR-449a
